Organism: Homo sapiens
Source: Probes & Drugs

Targets (7):
- ADRB2 (adrenoceptor beta 2): cellular pActivity 5.82
- APLNR (apelin receptor): cellular pActivity 5.8
- FPR1 (formyl peptide receptor 1): cellular pActivity 5.61
- GLP1R (glucagon like peptide 1 receptor): cellular pActivity 5.61
- GPBAR1 (G protein-coupled bile acid receptor 1): cellular pActivity 8.68
- GPR183 (G protein-coupled receptor 183): cellular pActivity 5.38
- GPR35 (G protein-coupled receptor 35): cellular pActivity 5.22

Compound: GPBAR-A
